# progressive familial intrahepatic cholestasis 4

Organism: Drosophila melanogaster
Source: Alliance of Genome Resources disease annotations
Evidence codes: IEA electronic annotation

A progressive familial intrahepatic cholestasis characterized by autosomal recessive inheritance that has material basis in mutation in the TJP2 gene on chromosome 9q21.

Associated genes (1):
- pyd (polychaetoid): implicated via orthology, IEA based on TJP2 (Hsa)

Identifier: DOID:0070224
Synonyms: PFIC4; TJP2 deficit
Parent terms: is a autosomal recessive disease; is a progressive familial intrahepatic cholestasis
